Organism: Homo sapiens
Source: Probes & Drugs

Targets (8):
- PARP1 (poly(ADP-ribose) polymerase 1): biochemical pActivity 6.92
- PARP10 (poly(ADP-ribose) polymerase family member 10): biochemical pActivity 5.15
- PARP14 (poly(ADP-ribose) polymerase family member 14): biochemical pActivity 5.24
- PARP2 (poly(ADP-ribose) polymerase 2): biochemical pActivity 5.98
- PARP3 (poly(ADP-ribose) polymerase family member 3): biochemical pActivity 5.89
- ROCK1 (Rho associated coiled-coil containing protein kinase 1): biochemical pActivity 5.03
- ROCK2 (Rho associated coiled-coil containing protein kinase 2): biochemical pActivity 4.69
- TNKS (tankyrase): biochemical pActivity 5.51

Compound: UPF 1069
